# Heart Failure

Organism: Mus musculus
Source: miEAA, miRWalk Diseases mature

microRNAs (5):
mmu-miR-133a-3p, mmu-miR-199b-3p, mmu-miR-1a-3p, mmu-miR-206-3p, mmu-miR-21a-5p
